GO term: 'de novo' AMP biosynthetic process
Species: Mus musculus
Database: Gene Ontology annotations
Description: The chemical reactions and pathways resulting in the formation of adenosine monophosphate (AMP) from inosine 5'-monophosphate (IMP).
Identifier: GO:0044208
Parent terms: is a AMP biosynthetic process
Aspect: biological process
Evidence codes: IBA biological aspect of ancestor; IDA direct assay; IEA electronic annotation; IMP mutant phenotype; ISO sequence orthology

Genes annotated directly (8):
- Atic (5-aminoimidazole-4-carboxamide ribonucleotide formyltransferase/IMP cyclohydrolase): involved in, IMP PMID:26144885; IEA; ISO PMID:26588576
- Paics (phosphoribosylaminoimidazole carboxylase, phosphoribosylaminoribosylaminoimidazole, succinocarboxamide synthetase): involved in, IEA; ISO PMID:27590927
- Adss1 (adenylosuccinate synthase 1): involved in, IBA; IEA
- Pfas (phosphoribosylformylglycinamidine synthase (FGAR amidotransferase)): involved in, IEA; ISO PMID:27590927
- Ppat (phosphoribosyl pyrophosphate amidotransferase): involved in, IDA PMID:6327016
- Gart (phosphoribosylglycinamide formyltransferase): involved in, IDA PMID:8299947; IEA; ISO PMID:2183217
- Adsl (adenylosuccinate lyase): involved in, IDA PMID:5891253; IMP PMID:6480832; IBA; IEA
- Adss2 (adenylosuccinate synthase 2): involved in, IMP PMID:6480832; IBA; IEA; ISO PMID:27590927
